# delta1-piperideine-2-carboxylate reductase activity

Organism: Homo sapiens
Source: Gene Ontology annotations
Aspect: molecular function
Evidence codes: IDA direct assay; IEA electronic annotation; TAS traceable author statement

Catalysis of the reaction: NADP+ + L-pipecolate = NADPH + delta1-piperideine-2-carboxylate.

Genes annotated directly (1):
- CRYM (crystallin mu): enables, IDA PMID:25931162; TAS; IEA

Identifier: GO:0047125
Synonyms: D1-piperideine-2-carboxylate reductase activity; delta 1-piperideine-2-carboxylate reductase activity
Parent terms: is a oxidoreductase activity, acting on the CH-NH group of donors, NAD or NADP as acceptor
